irak1
Homo sapiens, Harmonizome dataset GeneRIF Biological Term Annotations

interleukin-1 receptor-associated kinase 1. This gene encodes the interleukin-1 receptor-associated kinase 1, one of two putative serine/threonine kinases that become associated with the interleukin-1 receptor (IL1R) upon stimulation. This gene is partially responsible for IL1-induced upregulation of the transcription factor NF-kappa B. Alternatively spliced transcript variants encoding different isoforms have been found for this gene. [provided by RefSeq, Jul 2008] (NCBI Entrez Gene Database, 3654)

Set type: biological term
Association: gene-biological term associations from literature-supported statements describing functions of genes
Measurement: association by literature curation

Genes (45):
- MECP2 (methyl-CpG binding protein 2)
- MIR21 (microRNA 21)
- CRP (C-reactive protein)
- ALOX5AP (arachidonate 5-lipoxygenase activating protein)
- PRKCD (protein kinase C delta)
- IRAK1 (interleukin 1 receptor associated kinase 1)
- IL1B (interleukin 1 beta)
- IL17A (interleukin 17A)
- MYD88 (MYD88 innate immune signal transduction adaptor)
- FBXW11 (F-box and WD repeat domain containing 11)
- BCL10 (BCL10 immune signaling adaptor)
- ADAMTS4 (ADAM metallopeptidase with thrombospondin type 1 motif 4)
- MAL (mal, T cell differentiation protein (MAL blood group))
- PSMD10 (proteasome 26S subunit, non-ATPase 10)
- TNFAIP3 (TNF alpha induced protein 3)
- TLR2 (toll like receptor 2)
- MMP13 (matrix metallopeptidase 13)
- SMPD3 (sphingomyelin phosphodiesterase 3)
- PELI2 (pellino E3 ubiquitin protein ligase family member 2)
- TRAF6 (TNF receptor associated factor 6)
- SELP (selectin P)
- NFKB1 (nuclear factor kappa B subunit 1)
- IKBKG (inhibitor of nuclear factor kappa B kinase regulatory subunit gamma)
- BUB1 (BUB1 mitotic checkpoint serine/threonine kinase)
- FABP2 (fatty acid binding protein 2)
- IL15 (interleukin 15)
- CFH (complement factor H)
- IRAK2 (interleukin 1 receptor associated kinase 2)
- NFKBIZ (NFKB inhibitor zeta)
- BTRC (beta-transducin repeat containing E3 ubiquitin protein ligase)
- IRAK4 (interleukin 1 receptor associated kinase 4)
- RELA (RELA proto-oncogene, NF-kB subunit)
- CHEK1 (checkpoint kinase 1)
- TLR3 (toll like receptor 3)
- TLR4 (toll like receptor 4)
- VASP (vasodilator stimulated phosphoprotein)
- TOLLIP (toll interacting protein)
- IL12B (interleukin 12B)
- MAP3K7 (mitogen-activated protein kinase kinase kinase 7)
- IL10 (interleukin 10)
- PTPN6 (protein tyrosine phosphatase non-receptor type 6)
- NLRP12 (NLR family pyrin domain containing 12)
- NUMB (NUMB endocytic adaptor protein)
- MIR146A (microRNA 146a)
- TNF (tumor necrosis factor)
